TOMM7 (Homo sapiens): relations recorded in curated interaction databases

TOMM7 interacts with ACAT1 (BioGRID) [PMID 22939629]; AMY2A (BioGRID) [PMID 33961781]; BAK1 (BioGRID) [PMID 22939629]; CISD1 (BioGRID) [PMID 22939629]; COX15 (BioGRID) [PMID 22939629]; E2F1 (BIND) [PMID 12808131]; ERGIC1 (BioGRID) [PMID 22939629]; FAM3C (BioGRID) [PMID 22939629]; HNF4A (BIND) [PMID 14988562]; KIF20A (BioGRID) [PMID 31586073]; NDUFB7 (BioGRID) [PMID 22939629]; PEX5 (IntAct/BioGRID) [PMID 25416956]; PRC1 (BioGRID) [PMID 31586073]; RYBP (IntAct) [PMID 34316702]; SDHB (BioGRID) [PMID 22939629]; SFXN1 (BioGRID) [PMID 22939629]; SFXN2 (BioGRID) [PMID 22939629]; SHLD3 (IntAct) [PMID 29656893]; SRSF3 (BioGRID) [PMID 22939629]; TAF1 (BIND) [PMID 12808131]; TIMM50 (BioGRID) [PMID 22939629]; TOMM20 (IntAct/BioGRID/HPRD) [PMID 18331822, 22939629, 30021884]; TOMM22 (IntAct/BioGRID/HPRD) [PMID 12198123, 22939629]; TOMM40 (IntAct/BioGRID/HPRD) [PMID 12198123, 18331822, 22939629]; TOMM40L (BioGRID) [PMID 33961781].
TOMM7 interacts with TOMM5 (HPRD) [PMID 18331822]; TOMM6 (BioGRID/HPRD) [PMID 18331822, 33961781]; TOMM70 (BioGRID) [PMID 22939629]; UQCRFS1 (BioGRID) [PMID 22939629].
TOMM7 is in a complex with TOMM20 (IntAct/CORUM) [PMID 14681455, 18331822]; TOMM22 (IntAct/CORUM) [PMID 12198123, 14681455, 18331822]; TOMM40 (IntAct/CORUM) [PMID 12198123, 14681455, 18331822]; TOMM5 (IntAct/CORUM) [PMID 14681455, 18331822]; TOMM6 (IntAct/CORUM) [PMID 14681455, 18331822]; TOMM70 (IntAct/CORUM) [PMID 14681455, 18331822].